# regulation of cilium movement

Organism: Drosophila melanogaster
Source: Gene Ontology annotations
Aspect: biological process
Evidence codes: IBA biological aspect of ancestor; IEA electronic annotation

Any process that modulates the rate, frequency, or extent of cilium movement, the directed, self-propelled movement of a cilium.

Genes annotated directly (4):
- CG10510 (uncharacterized protein): involved in, IBA
- CG30259 (uncharacterized protein): involved in, IBA
- CG10958 (uncharacterized protein): involved in, IBA
- CG18675 (uncharacterized protein): involved in, IEA

Further genes annotated to more specific terms (2):
Bug22, CG13436

Identifier: GO:0003352
Synonyms: regulation of microtubule-based flagellum movement
Parent terms: is a regulation of microtubule-based movement
Regulates: regulates cilium movement
Child terms with annotated genes: positive regulation of cilium movement (1); regulation of cilium beat frequency (1); regulation of cilium movement involved in cell motility (1)
